Compounds and their targets, Probes & Drugs
Organism: Homo sapiens
Each line gives the genes, then the name.

GPR3 (agonist; biochemical pActivity 6.59; cellular pActivity 6.58) -> RTI-19318-32
GPR3 (cellular pActivity 4.09) -> DIBENZOTHIOPHENE
GPR32 (agonist; biochemical pActivity 10.38); TRPA1 (inhibitor; biochemical pActivity 7.2); FPR2 (agonist; biochemical pActivity 11.9) -> [3H]resolvin D1
GPR32 (agonist; biochemical pActivity 11.34); FPR2 (agonist; biochemical pActivity 11.43) -> RvD1-ME
GPR34 (agonist; biochemical pActivity 6.73); GPR174 (agonist; biochemical pActivity 7.1) -> lysophosphatidylserine
GPR34 (antagonist; biochemical pActivity 7.77) -> YL-365
GPR34 (biochemical pActivity 6.7) -> GPR34 receptor antagonist 3
GPR34 (cellular pActivity 6.03); GPR174 (cellular pActivity 6.05); P2RY10 (cellular pActivity 8.88) -> CHEMBL3577182
GPR35 (agonist; biochemical pActivity 5.0); POLB (biochemical pActivity 5.05); BLVRB (biochemical pActivity 5.74) -> PAMOIC ACID
GPR35 (agonist; biochemical pActivity 9.0; cellular pActivity 6.4) -> LODOXAMIDE
GPR35 (agonist; biochemical pActivity 9.23; cellular pActivity 8.75) -> compound 83 [PMID: 23888932]
GPR35 (antagonist; biochemical pActivity 7.04) -> ML194
GPR35 (biochemical pActivity 6.71; cellular pActivity 8.16) -> GPR35 agonist 1
GPR35 (cellular pActivity 4.48) -> PD241294
GPR35 (cellular pActivity 4.63) -> DHICA
GPR35 (cellular pActivity 4.84) -> PD246608
GPR35 (cellular pActivity 4.95) -> D-Luciferin
GPR35 (cellular pActivity 5.08) -> PD232854
GPR35 (cellular pActivity 5.99) -> PD219055
GPR35 (cellular pActivity 6.02) -> PD241288
GPR35 (cellular pActivity 6.46) -> TCS 3035
GPR35 (cellular pActivity 6.62) -> Pamoic acid disodium salt
GPR35 (cellular pActivity 6.7) -> YE 120
GPR35 (cellular pActivity 6.82) -> PYRROLOQUINOLINE QUINONE
GPR35 (cellular pActivity 7.37) -> DTT-2,6-dicarboxylic acid
GPR35 (cellular pActivity 7.39) -> PD241446
GPR35 (cellular pActivity 7.54) -> LODOXAMIDE ETHYL
GPR35 (cellular pActivity 7.58) -> PD242415
GPR37 (agonist; biochemical pActivity 8.15); GPR37L1 (agonist; biochemical pActivity 8.3) -> prosaptide
GPR39 (agonist; biochemical pActivity 6.05; cellular pActivity 5.62); PDE3A (biochemical pActivity 4.82); PDE3B (biochemical pActivity 4.62) -> CHEMBL3092413
GPR39 (agonist; biochemical pActivity 9.1; cellular pActivity 9.1) -> PMID25313322C15
GPR39 (cellular pActivity 7.77) -> TM-N1324
GPR4 (antagonist; biochemical pActivity 7.17; cellular pActivity 7.17) -> GPR4 antagonist 3b
GPR52 (agonist; biochemical pActivity 7.55; cellular pActivity 7.55) -> compound 7a [PMID: 24884590]
GPR52 (agonist; biochemical pActivity 7.56; cellular pActivity 7.52) -> HTL-0041178
GPR52 (agonist; biochemical pActivity 7.68; cellular pActivity 7.68) -> GPR52 agonist-4
GPR52 (antagonist; biochemical pActivity 6.2; cellular pActivity 6.06) -> CAY10786
GPR52 (biochemical pActivity 5.26; cellular pActivity 5.26) -> PD221361
GPR52 (biochemical pActivity 6.87; cellular pActivity 6.87) -> PW0787
GPR52 (cellular pActivity 7.53) -> GPR52 agonist-1
